nutrient utilization: decreased (glutamate(1-))
Saccharomyces cerevisiae S288C, Saccharomyces Genome Database phenotype annotations

Parent terms: is a nutrient utilization: decreased

Genes whose perturbation gives this phenotype (1):
- IDH2 (isocitrate dehydrogenase (NAD(+)) IDH2): null, classical genetics, glucose minimal medium, decreased growth rate in the absence of glutamate PMID:14592466
